# oxidative stress resistance: decreased (hydrogen peroxide)

Organism: Nakaseomyces glabratus CBS 138
Source: Candida Genome Database phenotype annotations

Genes whose perturbation gives this phenotype (28):
- YFH1 (ferroxidase): null, haploid, classical genetics PMID:24987864
- MSN2 (stress-responsive transcriptional activator MSN2): null, haploid, classical genetics PMID:18375620
- HOG1 (mitogen-activated protein kinase HOG1): null, haploid, classical genetics PMID:30112857
- TOG1: null, haploid, classical genetics PMID:33135521
- RSC3 (Rsc3p): null, haploid, classical genetics PMID:24657903
- YBP1 (Ybp1p): null, haploid, classical genetics PMID:21844193
- STB5 (Stb5p): null, haploid, classical genetics PMID:24657903; null, homozygous diploid, classical genetics PMID:23229483
- CTA1 (catalase A): null, haploid, classical genetics PMID:18375620
- MSN4 (stress-responsive transcriptional activator MSN4): null, haploid, classical genetics PMID:18375620
- SKN7 (kinase-regulated stress-responsive transcription factor SKN7): null, haploid, classical genetics PMID:18375620
- VPS15 (ubiquitin-binding serine/threonine protein kinase VPS15): null, haploid, classical genetics PMID:25223215
- VPS34 (phosphatidylinositol 3-kinase VPS34): null, haploid, classical genetics PMID:25223215
- ATG1 (serine/threonine protein kinase ATG1): null, haploid, classical genetics PMID:30761093
- ORI1: null, haploid, classical genetics PMID:33101372
- RAD6 (E2 ubiquitin-conjugating protein RAD6): null, haploid, classical genetics PMID:40850399
- NTH1: null, haploid, classical genetics PMID:33356857
- AP1: null, haploid, classical genetics PMID:18375620; null, haploid, classical genetics PMID:17046176
- NOX1: null, haploid, classical genetics PMID:38248926
- FET3 (ferroxidase FET3): null, haploid, classical genetics PMID:24987864
- CCC2 (Cu(2+)-transporting P-type ATPase CCC2): null, haploid, classical genetics PMID:24987864
- UBP10 (ubiquitin-specific protease UBP10): null, haploid, classical genetics PMID:41481127
- GCN2 (serine/threonine-protein kinase GCN2): null, haploid, classical genetics PMID:40677213
- FTR1 (high-affinity iron permease FTR1): null, haploid, classical genetics PMID:24987864
- TPS2 (trehalose-phosphatase TPS2): null, haploid, classical genetics PMID:39853120
- DTR1 (Dtr1p): null, homozygous diploid, classical genetics PMID:29184852
- RSC30 (Rsc30p): null, haploid, classical genetics PMID:24657903
- BRE1 (E3 ubiquitin-protein ligase BRE1): null, haploid, classical genetics PMID:40850399
- GCN4 (amino acid starvation-responsive transcription factor GCN4): null, haploid, classical genetics PMID:40677213

Parent terms: is a oxidative stress resistance: decreased
